Organism: Homo sapiens
Source: Harmonizome dataset DisGeNET Gene-Disease Associations
Set type: disease
Association: gene-disease associations curated from genetic association studies
Measurement: genetic association by data aggregation from genome-wide association and other genetic association studies

Genes (15):
CDSN UROD CAST GJB6 IFIH1 KRT85 LAMB3 HFE JUP FZD6 WNT10A KRT74 ITGA3 LAMC2 LAMA3

Gene set: Onycholysis
Detachment of the nail from the nail bed. (Human Phenotype Ontology, HP_0001806)
Link: https://www.disgenet.org/browser/0/1/0/C0085661
